Organism: Homo sapiens
Source: Enrichr library DepMap WG CRISPR Screens Broad CellLines 2019
Set type: genes whose CRISPR knockout reduces the fitness of a cancer cell line
Resource: https://depmap.org/

Genes (327):
KIAA1143, MCM10, ZC3HC1, GTF2H2, LST1, MSL1, DDX19B, UBE2O, CRX, UCN, PAGR1, WDR88, FGFR1OP2, SLMAP, BCAN, DYNC1LI1, NDUFB3, WDR86, CHTF18, PSAT1, INTS12, CCDC78, EGLN2, DET1, ATP6V0A1,
RBM4, H4C12, SNAI2, EXT1, WAPL, LTBP3, SLC35G6, SLC35D1, ACTG1, PIK3CA, UMPS, DBNDD1, C3orf38, CYP4F11, SETD5, ATP5MG, CCL3L3, TBP, NCOA4, IRX3, UBE2C, KRTAP10-9, GOLGA6L10, PIGB, LCN8,
MATK, PAXIP1, ARID3A, ZNF511, CYFIP1, LTB4R2, ITGA9, USH1G, MEX3A, LCE1E, CCND3, DROSHA, RHOA, SCRT1, WBP1L, NBPF6, CTDNEP1, LYZL4, CASTOR3P, MAG, FKBP1A, TFAP4, ATXN7L3, GTF2F1, THUMPD1,
ODAD1, TSSK4, NAGLU, UTP6, TMEM165, LPAR2, GLRX3, KLHL40, HNRNPCL1, CHLSN, EIF4E2, DOCK5, PRR22, CDK12, DTD2, WWTR1, FOSL1, NEMF, MAPKAP1, B3GNT5, MAEA, ZDHHC7, TEPSIN, PLEC, SLX1A,
DYNC1LI2, APOC1, INO80C, OVGP1, ATXN10, MOK, ITIH4, MUC20, ELP4, LCN10, RHEB, OST4, PRSS50, TBL1XR1, H2BC10, C19orf25, GALK1, TREML2, MEAK7, PSMF1, TMEM240, PDS5A, DCPS, TUBB4B, RRAGA,
STN1, QRICH1, SMG8, ARHGEF7, KLF7, ACD, PIGH, NDUFA5, NDUFS1, OR4N2, RPUSD3, MRPL48, MBD3L2, RAC3, RBM33, BSG, C8orf76, MZF1, KIF15, PFDN4, FAM120A2P, ZFP36L1, ZNF593, FOXD3, KRTDAP,
KIF18B, IGSF3, KMT2D, ILK, ZNF696, CLPS, EME1, HCRTR1, FOS, PARN, NACC1, RHPN1, TRIP13, DDX39B, PPP1R14B, ACTR5, PIGO, KLF5, TEAD1, GPI, GAB1, TRIT1, KRT17, FDX2, NSMCE4A,
EGLN1, MED31, PRODH, OTUB1, GOLGA6L6, LCMT1, NPIPB6, GTF3C3, COX10, DPH2, ERBB2, UBE2S, JUN, POLQ, ZNRD2, CD2BP2, C8orf33, BRAT1, DNM1, TNPO1, ZNF839, PIK3R2, SAMD4B, CTC1, PRKCZ,
CEP97, CERS2, UBE4B, EFR3A, RSPH10B2, ALG12, USP17L12, ADAM11, MRPL23, OR2A1, PIGS, OGFR, C12orf56, ADNP, CLDN6, PPP2R2A, UPF3A, AAAS, ARMC6, RANBP3, ACTR3, GRHL2, BLTP2, SPTSSA, DPH1,
UCK1, RAB10, SEPHS1, DLX3, GPRIN2, EXT2, COG6, HDAC7, CASKIN2, CDC42SE1, TAF12, GPR61, PKN3, H2BC15, HSPA1B, MIB1, CWC25, DNMT1, ATP5F1A, ZNHIT1, MUS81, RXRA, STX4, B4GALT3, SYT15,
RBM5, TOX4, PARD6B, SNRPB2, KIF20A, FBXO7, SREK1, TFAP2C, ADAT3, HID1, DHRS4, MCRS1, PSME3, NFE2L2, ELMO2, EAF1, EPC2, SLC35B2, ARPC2, ABCG1, TM2D1, RNF25, TAF3, FOXL2, DNAJA1,
IPO5, PDCL, CIMIP2A, NFIA, GPATCH1, USE1, WDR83, ELOVL1, NIPBL, RREB1, H2AC17, DIDO1, HNRNPA1L2, PARP10, GRK2, TBC1D10B, CHTOP, CRK, RAPGEF1, USP17L5, PRKAR2A, C4A, ANKRD11, MINDY1, CENPF,
PCSK9, IGLON5, SAA1, ATP5MC1, PEF1, PLEKHN1, SEPTIN9, CLK2, CDK4, BOLA2, C6orf15, ZNF133, RNF123, NIPAL2, SPDYE1, ELF3, MRPS30, ZNF506, NPM3, GSTM4, WDR48, RFC1, SOX15, TUBB4A, RRAGC,
OVOL2, CEP55

Set: SNU-840
